# sc1

Organism: Homo sapiens
Source: Enrichr library Jensen TISSUES
Set type: genes or proteins expressed in a tissue or cell type
Resource: http://tissues.jensenlab.org/

Genes (16):
SCIN OC90 PRMT1 GET1 SPARCL1 I6L893 TECR ART4 CENPV SMIM1 ERMAP RPN2 ERVW-1 EMB LMTK1 LSS
